Gene set: TAL1
Organism: Homo sapiens
Source: Harmonizome dataset ChEA Transcription Factor Targets (part 2 of 2)
Set type: transcription factor
Association: target gene-transcription factor associations from low-throughput or high-throughput transcription factor functional studies
Measurement: association by data aggregation
T-cell acute lymphocytic leukemia 1.  (NCBI Entrez Gene Database, 6886)
Link: http://www.ncbi.nlm.nih.gov/gene/6886

Genes, continued:
MSH6, MSI2, MSL1, MSMB, MST1, MSTO1, MTA2, MTA3, MTAP, MTCH2, MTDH, MTF1, MTF2, MTFMT, MTG1, MTG2, MTHFR, MTIF2, MTMR12, MTMR2, MTNAP1, MTRFR, MTSS1, MUC13, MVB12B,
MXD4, MXI1, MYADM, MYBBP1A, MYC, MYCN, MYD88, MYH3, MYL12B, MYL6B, MYL9, MYLIP, MYO10, MYO18A, MYO1C, MYO1F, MYO3A, MYO3B, MYO5C, N4BP2, N4BP2L1, NAA20, NAA60, NAA80, NAB2,
NABP1, NACA, NACC2, NADK, NAGS, NANP, NAPEPLD, NAPRT, NARF, NARS1, NARS2, NAT10, NAV1, NAV2, NAXD, NBL1, NCAPD2, NCAPD3, NCBP1, NCEH1, NCK1, NCK2, NCKAP5, NCOA3, NCOA4,
NCOR1, NDE1, NDEL1, NDFIP1, NDST2, NDUFA11, NDUFA13, NDUFA6, NDUFA7, NDUFAF7, NDUFB10, NDUFB2, NDUFB3, NDUFB6, NDUFB9, NDUFC1, NDUFS5, NDUFS7, NDUFS8, NEAT1, NECAP2, NEDD4, NEDD4L, NEIL2, NEK2,
NEK5, NEK6, NEURL3, NEURL4, NFE2, NFE2L2, NFIA, NFIX, NFKBID, NFKBIE, NFKBIL1, NFU1, NFX1, NFYA, NFYC, NGLY1, NHERF1, NHLRC4, NHSL3, NINJ1, NINJ2, NINL, NIPAL2, NIPSNAP2, NISCH,
NKX6-2, NME6, NME7, NMNAT3, NNMT, NNT, NOCT, NODAL, NOL10, NOL12, NOL4L, NOL6, NOMO1, NOP10, NOP14, NOP2, NOP56, NOP58, NOPCHAP1, NOS1AP, NOS3, NOTCH2, NOTCH3, NOXA1, NPEPPS,
NPHP4, NPRL3, NPTN, NPVF, NR1D2, NR1H4, NRBP2, NRF1, NRIP1, NRIP3, NRN1, NRP2, NRXN3, NSD3, NSL1, NSMCE1, NSUN2, NT5C2, NT5C3A, NT5DC3, NTAQ1, NTN4, NUBP1, NUBP2, NUCKS1,
NUCLEOLIN, NUDCD2, NUDT1, NUDT16L1, NUDT2, NUDT9, NUFIP2, NUMA1, NUP153, NUP160, NUP188, NUP37, NUP50, NUP93, NUTF2, NVL, NXF1, NXPH1, NYX, OARD1, OASL, OAT, OAZ2, OBSCN, OCEL1,
ODAD1, ODC1, ODF2L, ODF4, OGFRL1, OLFM1, OLFM2, OLFML2B, OPA3, OPN4, OPTC, OR10X1, OR4E2, OR51B6, OR51M1, OR52D1, OR6K2, ORAI1, ORAI2, ORAI3, ORC6, ORM2, ORMDL1, ORMDL3, OSBPL8,
OSTM1, OTOP3, OTUD4, OTUD5, OTX1, P2RX1, P2RX7, P2RY14, P2RY2, P4HA1, P4HA2, P4HB, PABIR1, PABPN1L, PACC1, PACS1, PADI1, PADI3, PAF1, PAIP2, PAIP2B, PAK4, PALLD, PALM, PAN3,
PANK1, PANK2, PANK4, PAPOLA, PAPSS1, PAQR6, PAQR7, PAQR8, PAQR9, PARP1, PARP16, PARVB, PATL2, PATZ1, PAX2, PAX6, PAX8, PAXIP1, PBRM1, PBX1, PC, PCBD2, PCBP1, PCBP2, PCBP3,
PCCB, PCED1B, PCIF1, PCK1, PCNA, PCNX3, PCSK7, PCSK9, PCYT1B, PDCD1, PDCD11, PDCD4, PDCD7, PDCL3, PDE10A, PDE4A, PDGFB, PDGFRB, PDHA2, PDIA2, PDIA3, PDIA6, PDIK1L, PDK1, PDLIM2,
PDP1, PDPK1, PDRG1, PDSS1, PDSS2, PDZK1, PECR, PEG10, PELI1, PET117, PEX16, PEX5, PF4, PFDN2, PFKM, PFKP, PFN1, PFN3, PGA5, PGAP3, PGAP4, PGBDF, PGLS, PGM2L1, PGP,
PHAF1, PHB1, PHC2, PHETA2, PHF2, PHKB, PHLDA1, PHRF1, PHYHIP, PHYKPL, PI16, PIDD1, PIGG, PIGL, PIGM, PIGV, PIH1D1, PIK3C2B, PIK3CB, PIK3CD, PIK3R1, PIK3R3, PIKFYVE, PIM1, PIP4K2A,
PIP4K2C, PIP5K1A, PIP5K1B, PIP5K1C, PISD, PITHD1, PITPNA, PITPNB, PITPNC1, PITPNM2, PITRM1, PKD1, PKD1L2, PKD2L1, PKD2L2, PKDCC, PKDREJ, PKHD1L1, PKLR, PKMYT1, PLA2G10, PLA2G6, PLCB2, PLCG2, PLCL2,
PLD4, PLEKHA4, PLEKHA6, PLEKHG3, PLEKHH2, PLEKHO2, PLIN4, PLPBP, PLSCR1, PLSCR2, PLSCR3, PLVAP, PLXNC1, PML, PMPCA, PMS2, PNMA1, PNN, PNPLA1, PNPLA6, PNPLA7, PNPO, PNRC1, PNRC2, POFUT2,
POGLUT2, POGLUT3, POLA2, POLD2, POLDIP2, POLDIP3, POLE3, POLG2, POLR1F, POLR2A, POLR2B, POLR2E, POLR3E, POLR3H, POLR3K, POMP, POMT1, POR, POU2AF1, POU2F1, PPA1, PPA2, PPAN, PPCDC, PPEF2,
PPFIA1, PPIA, PPID, PPIF, PPM1A, PPM1B, PPM1D, PPM1E, PPM1G, PPP1R10, PPP1R12A, PPP1R13B, PPP1R14B, PPP1R15B, PPP1R16B, PPP1R18, PPP1R37, PPP1R7, PPP1R9B, PPP2CA, PPP2CB, PPP2R1A, PPP2R5A, PPP3CA, PPP6C,
PPP6R1, PPP6R2, PRCP, PRDM1, PRDM14, PRDX1, PRDX2, PRDX6, PRELID1, PREP, PREPL, PRIM2, PRKAA1, PRKAB1, PRKACA, PRKAR2B, PRKCA, PRKCE, PRKCQ, PRKDC, PRKRIP1, PRMT7, PRMT9, PRNP, PROM2,
PRORP, PRP4K, PRPF18, PRPF19, PRPF4, PRR13, PRR14L, PRR3, PRR7, PRRC2A, PRRC2B, PRXL2A, PRXL2B, PSEN1, PSMA6, PSMB3, PSMC3, PSMC6, PSMD11, PSMD12, PSMD13, PSMD2, PSMD5, PSMD7, PSMD9,
PSME3, PSME4, PSMG1, PSTPIP1, PSTPIP2, PTAFR, PTAR1, PTBP1, PTCRA, PTDSS1, PTDSS2, PTEN, PTGDS, PTGER3, PTGER4, PTGES3, PTGIR, PTGR2, PTGS1, PTK2B, PTMA, PTP4A2, PTP4A3, PTPA, PTPN1,
PTPN14, PTPN2, PTPN7, PTPN9, PTPRE, PTPRJ, PTPRU, PUF60, PURA, PURB, PUS1, PWWP2A, PXMP2, PYGO2, PYROXD2, QPCTL, QRSL1, R3HDM1, R3HDM4, RAB11A, RAB11FIP3, RAB18, RAB19, RAB22A, RAB26,
RAB27B, RAB33B, RAB35, RAB38, RAB3GAP1, RAB3IL1, RAB40B, RAB44, RAB4A, RAB5A, RAB5IF, RABEP2, RABGEF1, RABGGTA, RABIF, RABL3, RAC2, RACK1, RAD1, RAD23A, RAD51B, RAD51D, RAD9A, RALGDS, RALY,
RAN, RANBP2, RANBP3, RAP1B, RAP1GAP2, RAPGEF1, RAPGEF2, RAPGEF6, RARS2, RASA2, RASAL1, RASSF4, RAVER1, RB1CC1, RBBP5, RBFA, RBM25, RBM27, RBM38, RBM45, RBP2, RBPMS2, RC3H1, RCBTB2, RCC1,
RCC2, RCN2, RCN3, RCOR2, RCSD1, RCVRN, RDH13, RDH14, RDM1, REC114, REC8, REEP3, REEP6, REG4, RELB, RELCH, RELN, RELT, REPS2, RERE, RESF1, RETREG2, REX1BD, RFC2, RFFL,
RFK, RFT1, RFTN1, RFWD3, RFX2, RGCC, RGL2, RGS1, RGS10, RGS12, RGS2, RGS6, RHAG, RHBDD3, RHBDF2, RHBDL1, RHD, RHEB, RHOB, RHOF, RHOH, RHOT1, RICTOR, RIN3, RIOK2,
RIOX2, RIPK4, RIPOR1, RLBP1, RMC1, RNASE1, RNASE4, RNASE6, RNASEH1, RNASEL, RNF103, RNF114, RNF135, RNF139, RNF145, RNF166, RNF170, RNF180, RNF181, RNF19A, RNF19B, RNF216, RNF220, RNF224, RNF34,
RNF4, RNF44, RNF8, RNFT1, RNPS1, RNU11, RNU12, RNU7-1, ROCK2, ROGDI, ROM1, ROMO1, ROPN1L, RP9, RPE, RPIA, RPL10, RPL10A, RPL11, RPL12, RPL13, RPL14, RPL17, RPL18, RPL19,
RPL26, RPL27, RPL27A, RPL28, RPL3, RPL31, RPL32, RPL35A, RPL36, RPL37A, RPL4, RPL41, RPL6, RPL7A, RPL8, RPLP0, RPLP2, RPN1, RPN2, RPP25, RPRD1B, RPS10, RPS12, RPS14, RPS15,
RPS17, RPS18, RPS19, RPS20, RPS21, RPS23, RPS25, RPS26, RPS27, RPS3, RPS5, RPS6, RPS6KA5, RPS6KL1, RPS7, RPS9, RPSA, RPTOR, RPUSD4, RRAGA, RRAGC, RREB1, RRN3, RRP1, RSBN1L,
RSPO4, RSRC1, RSU1, RTF1, RTKN, RTL9, RTN4R, RTN4RL1, RUMY1, RUNX1, RUNX3, RUSF1, RWDD3, RXRA, RXRB, RXRG, S100A1, S1PR4, S1PR5, SACK1D, SACK1G, SAFB, SAMD14, SAMD4B, SAMD7,
SAMSN1, SAP130, SAPCD1, SAR1A, SARAF, SASH3, SAXO5, SAXO6, SBF1, SBNO2, SCAF1, SCAF8, SCAI, SCAMP1, SCAMP2, SCAMP3, SCAMP4, SCAMP5, SCARB1, SCARF2, SCARNA2, SCD, SCD5, SCEL, SCGB1A1,
SCHIP1, SCLY, SCOC, SCRT1, SCUBE1, SDCBP, SDCCAG8, SDF4, SDHAF1, SDS, SEC14L1, SEC14L3, SEC22C, SEC23IP, SEC62, SECISBP2, SELENBP1, SELENOK, SELENOO, SELENOS, SELENOT, SELENOW, SEMA4B, SEMA4D, SEMA4F,
SENP3, SEPHS2, SEPTIN11, SEPTIN12, SEPTIN2, SEPTIN5, SEPTIN9, SERBP1, SERF1A, SERF2, SERGEF, SERPINB11, SERPINB12, SERTAD1, SERTAD2, SESN1, SESN2, SET, SETD4, SETD5, SF3A1, SF3A2, SF3A3, SF3B5, SFI1,
SFPQ, SFT2D1, SFT2D3, SGCB, SGCG, SGF29, SGIP1, SGMS1, SGO2, SGSM3, SH2B1, SH3BGRL3, SH3BP5L, SHANK3, SHARPIN, SHLD1, SHQ1, SHROOM3, SIK2, SIK3, SIKE1, SIN3B, SIPA1, SIPA1L1, SIVA1,
SKP1, SLA, SLA2, SLAIN2, SLAMF7, SLC11A1, SLC12A2, SLC12A3, SLC12A4, SLC12A7, SLC13A4, SLC14A1, SLC15A1, SLC16A1, SLC16A10, SLC16A13, SLC16A14, SLC18A2, SLC19A2, SLC1A3, SLC20A1, SLC20A2, SLC22A23, SLC22A6, SLC23A3,
SLC24A1, SLC25A1, SLC25A18, SLC25A39, SLC25A4, SLC25A44, SLC25A45, SLC26A11, SLC27A3, SLC2A1, SLC2A3, SLC30A1, SLC30A10, SLC30A6, SLC30A9, SLC32A1, SLC34A3, SLC35B2, SLC35B4, SLC35D3, SLC35E1, SLC35E2A, SLC35E2B, SLC35E3, SLC35F5,
SLC35G6, SLC36A3, SLC37A4, SLC38A10, SLC38A5, SLC38A8, SLC39A1, SLC39A8, SLC39A9, SLC40A1, SLC41A3, SLC43A3, SLC44A5, SLC45A3, SLC45A4, SLC46A2, SLC48A1, SLC4A1, SLC52A1, SLC60A1, SLC61A1, SLC66A2, SLC6A9, SLC7A11, SLC7A5,
SLC7A6, SLC9A1, SLC9D1, SLCO4A1, SLF2, SLFN13, SLFN14, SLFN5, SLIRP, SLTM, SLX4, SMAD3, SMAD7, SMAP1, SMAP2, SMARCC1, SMARCC2, SMARCD1, SMC2, SMC3, SMC6, SMCR8, SMG1, SMG5, SMG6,
SMG8, SMG9, SMIM15, SMIM3, SMIM5, SMNDC1, SMO, SMOX, SMPD1, SMTNL2, SMYD2, SNAPC5, SNAPIN, SNHG1, SNHG10, SNHG3, SNHG7, SNIP1, SNN, SNORA16A, SNORA17A, SNORA24, SNORA65, SNORA68, SNORA78,
SNORA7A, SNORD104, SNORD32A, SNORD43, SNORD45C, SNORD52, SNORD55, SNORD88A, SNRK, SNRNP35, SNRPG, SNTA1, SNTG1, SNUPN, SNX14, SNX15, SNX22, SNX31, SNX32, SOCS1, SOCS4, SOD1, SOD2, SON, SOS2,
SOX4, SOX6, SPACA3, SPAG1, SPATC1, SPHK1, SPI1, SPIRE1, SPN, SPNS1, SPNS2, SPO11, SPOCK1, SPOUT1, SPPL3, SPRED1, SPRED2, SPRY1, SPTA1, SPTAN1, SPTB, SPTBN1, SPTSSA, SPTY2D1, SPZ1,
SREBF2, SRL, SRM, SRP19, SRP54, SRP9, SRPK2, SRRM1, SRRM2, SRSF1, SRSF10, SRSF2, SRSF3, SRSF5, SRSF6, SSBP1, SSBP3, SSC4D, SSH1, SSMEM1, SSR1, SSU72, ST3GAL1, ST3GAL4, ST3GAL5,
ST3GAL6, ST6GALNAC3, ST6GALNAC5, ST7L, STAG1, STAG3, STARD10, STARD3NL, STARD7, STAT3, STAT4, STC2, STEAP3, STIMATE, STIP1, STK11, STK16, STK24, STK25, STK38, STK38L, STK39, STK4, STK40, STMN1,
STPG1, STRADB, STRAP, STRN3, STUM, STX4, STX6, SUCNR1, SUGP1, SUGP2, SUMF2, SUMO3, SUPT3H, SUPT4H1, SUSD2, SUSD3, SWAP70, SYDE2, SYK, SYNGR1, SYNGR2, SYNJ2, SYPL1, SYPL2, SYT13,
TAB1, TAC1, TAC4, TACC1, TACC2, TACC3, TACO1, TAF12, TAF13, TAF1D, TAF5, TAGLN2, TAL1, TALDO1, TANK, TAOK3, TAP2, TAPT1, TARBP2, TAS1R1, TASOR, TATDN2, TAX1BP1, TAX1BP3, TBC1D1,
TBC1D10A, TBC1D13, TBC1D15, TBC1D19, TBC1D22A, TBC1D24, TBC1D2B, TBC1D30, TBC1D31, TBC1D7, TBC1D9, TBC1D9B, TBCC, TBCEL, TBCK, TBL3, TBP, TBX19, TBXAS1, TCAIM, TCAM1P, TCF25, TCP1, TCP11L2, TDP2,
TECR, TEDC2, TEKT2, TENT5C, TEPSIN, TES, TESMIN, TESPA1, TET2, TEX9, TFAP2C, TFAP4, TFDP2, TFEB, TFR2, TFRC, TGFA, TGFB1, TGFBR1, TGFBR2, TGFBR3, TGIF1, THADA, THAP1, THAP6,
THAP7, THOC1, THOC5, THRAP3, THSD4, THUMPD3, TIFA, TIGD3, TIMM29, TIMM8B, TIPE1, TIPIN, TIPRL, TK1, TKT, TLCD2, TLCD5, TLE2, TLNRD1, TM2D1, TM2D2, TM7SF3, TM9SF2, TMA7, TMC4,
TMC6, TMC8, TMCC2, TMCC3, TMCO1, TMCO4, TMCO5A, TMED1, TMED9, TMEM107, TMEM120B, TMEM123, TMEM129, TMEM131L, TMEM135, TMEM14A, TMEM14C, TMEM150A, TMEM154, TMEM161B, TMEM164, TMEM167B, TMEM175, TMEM177, TMEM179B,
TMEM184A, TMEM185B, TMEM186, TMEM203, TMEM204, TMEM205, TMEM223, TMEM253, TMEM260, TMEM268, TMEM278, TMEM40, TMEM53, TMEM60, TMEM70, TMEM80, TMEM9, TMOD1, TMOD3, TMPO, TMSB10, TMSB4X, TMX1, TNFAIP2, TNFAIP8,
TNFRSF11B, TNFRSF12A, TNFRSF21, TNFSF12-TNFSF13, TNFSF9, TNIK, TNK1, TNN, TNNI3, TNNT1, TNP1, TNRC6B, TNRC6C, TNS3, TOB1, TOM1, TOM1L1, TOMM20, TOMM6, TOMM7, TOP3A, TOP3B, TOPBP1, TOR1AIP2, TOR1B,
TOR4A, TOX2, TOX4, TP53BP2, TPD52L1, TPM1, TPM4, TPP1, TPP2, TPR, TPRA1, TPRKB, TPST2, TRAF4, TRAF5, TRAK2, TRAPPC6A, TRAPPC9, TREM1, TREML1, TREML2, TREML4, TRH, TRIB2, TRIB3,
TRIM2, TRIM25, TRIM27, TRIM28, TRIM35, TRIM41, TRIM44, TRIM55, TRIM56, TRIM58, TRIM7, TRIM8, TRIO, TRMT10A, TRMT10C, TRMT1L, TRMT2A, TRMT44, TRPV2, TRRAP, TSC2, TSC22D1, TSC22D2, TSC22D3, TSLIG2,
TSPAN15, TSPAN32, TSPO2, TSPOAP1, TSPYL3, TTC1, TTC19, TTC23, TTC27, TTC32, TTC39A, TTC7A, TTLL12, TTYH2, TTYH3, TUBA1C, TUBA4A, TUBA8, TUBB, TUBB2A, TUBB3, TUBB4A, TUBB4B, TUBD1, TUBGCP2,
TUBGCP4, TUFT1, TULP4, TUSC3, TUT1, TWF2, TXN2, TXNDC11, TXNDC2, TXNIP, TXNL1, TXNL4A, TXNRD1, TYMP, TYW1, U2AF1, U2AF2, UAP1L1, UBA52, UBA7, UBAC1, UBASH3A, UBASH3B, UBB, UBC,
UBE2D3, UBE2F, UBE2G1, UBE2G2, UBE2H, UBE2L6, UBE2M, UBE2N, UBE2Q2, UBE2S, UBE2T, UBE2V1, UBE3A, UBL7, UBLCP1, UBN1, UBOX5, UBP1, UBR4, UBR7, UBTD2, UBXN11, UBXN2A, UCHL5, UCK2,
UCKL1, UCP2, UEVLD, UFSP1, UGCG, UGT1A1, UHRF2, UMPS, UNC119, UNC13D, UNC45B, UNC50, UNK, UNKL, UPF3A, UPP1, UQCC3, UQCC4, UQCR11, UQCRQ, URB2, UROD, UROS, USE1, USF1,
USO1, USP10, USP11, USP12, USP14, USP15, USP20, USP24, USP32, USP33, USP39, USP4, USP40, USP45, USP5, USP54, USP8, USP9X, USPL1, UTP14C, UTP23, UTP3, UTP4, UTP6, UTRN,
VAMP2, VAMP4, VAMP8, VARS1, VASP, VAT1, VAV1, VCAN, VCF1, VCL, VCPKMT, VDAC1, VDAC2, VEGFA, VEGFB, VEPH1, VIL1, VIM, VMP1, VOPP1, VPREB1, VPS13C, VPS13D, VPS18, VPS37B,
VPS52, VPS8, VRK1, VSX2, VWA1, VWA5B2, WASF2, WASHC4, WASL, WBP2, WBP4, WDR19, WDR24, WDR26, WDR27, WDR4, WDR43, WDR5, WDR75, WDR76, WDR90, WIPI1, WIPI2, WIZ, WNK4,
WNT3, WWOX, XKR7, XKR8, XPNPEP1, XPO1, XPO5, XPOT, XRCC6, XRN2, XRRA1, XTBD1, YBEY, YBX3, YIPF3, YIPF4, YJU2B, YLPM1, YOD1, YRDC, YTHDC1, YWHAH, YY1, ZBED4, ZBTB1,
ZBTB11, ZBTB12, ZBTB14, ZBTB16, ZBTB3, ZBTB41, ZBTB44, ZBTB7A, ZBTB7B, ZBTB9, ZC3H10, ZC3H15, ZC3H3, ZC3H4, ZC3H6, ZC3H7A, ZC3HAV1, ZCCHC17, ZCCHC2, ZCCHC7, ZCWPW1, ZDHHC14, ZDHHC18, ZDHHC19, ZDHHC24,
ZDHHC4, ZEB2, ZER1, ZFAND2A, ZFAND3, ZFAND4, ZFAND5, ZFAND6, ZFAT, ZFC3H1, ZFHX3, ZFP1, ZFP3, ZFP36, ZFP36L1, ZFP36L2, ZFPM1, ZFYVE1, ZKSCAN3, ZMAT2, ZMAT5, ZMIZ1, ZMYM6, ZNF143, ZNF148,
ZNF184, ZNF207, ZNF208, ZNF217, ZNF22, ZNF296, ZNF318, ZNF341, ZNF346, ZNF385B, ZNF397, ZNF414, ZNF428, ZNF451, ZNF467, ZNF48, ZNF516, ZNF574, ZNF592, ZNF608, ZNF609, ZNF623, ZNF638, ZNF644, ZNF652,
ZNF655, ZNF665, ZNF687, ZNF688, ZNF692, ZNF704, ZNF710, ZNF740, ZNF750, ZNF76, ZNF784, ZNF830, ZNF831, ZNF91, ZNFX1, ZNRF4, ZPR1, ZRSR2P1, ZSCAN10, ZSCAN2, ZSCAN25, ZSWIM3, ZSWIM6, ZYX, ZZZ3
